hydroxylysine kinase activity
Bos taurus, Gene Ontology annotations

Catalysis of the reaction: erythro-5-hydroxy-L-lysine + GTP = 5-phosphonooxy-L-lysine + GDP + 2 H+.

Identifier: GO:0047992
Parent terms: is a phosphotransferase activity, alcohol group as acceptor; is a amino acid kinase activity
Aspect: molecular function
Evidence codes: IEA electronic annotation

Genes annotated directly (1):
- HYKK (hydroxylysine kinase): enables, IEA
